intermediate cell layer of ventral pelvic urethra of male
Mus musculus, Alliance of Genome Resources curated wild-type expression

Identifier: EMAPA:32314
Parent terms: part of epithelium of ventral pelvic urethra of male; part of intermediate cell layer of pelvic urethra of male
Aspect: anatomical structure

Genes expressed here (37):
- Grhl2 (grainyhead like transcription factor 2): (TS25, RNA in situ) PMID:21905163; (TS25, RNA in situ)
- Jag1 (jagged 1): (TS25, RNA in situ); (TS25, RNA in situ) PMID:21905163
- Wnt2 (WNT family member 2): (TS28, RNA in situ)
- Fgf9 (fibroblast growth factor 9): (TS25, RNA in situ); (TS25, RNA in situ) PMID:21905163
- Lrp5 (low density lipoprotein receptor-related protein 5): (TS28, RNA in situ); (TS25, RNA in situ) PMID:21905163; 1 more
- Esrrg (estrogen-related receptor gamma): (TS25, RNA in situ); (TS25, RNA in situ) PMID:21905163
- Amhr2 (anti-Mullerian hormone type 2 receptor): (TS25, RNA in situ); (TS25, RNA in situ) PMID:21905163
- Mbd2 (methyl-CpG binding domain protein 2): (TS23, RNA in situ); (TS26, RNA in situ); 2 more
- Wnt5a (WNT family member 5A): (TS28, RNA in situ)
- Dnmt3b (DNA methyltransferase 3B): (TS25, RNA in situ) PMID:21905163; (TS25, RNA in situ); 2 more
- Kremen1 (kringle containing transmembrane protein 1): (TS25, RNA in situ) PMID:21905163; (TS25, RNA in situ)
- Kit (Kit proto-oncogene receptor tyrosine kinase): (TS25, RNA in situ); (TS25, RNA in situ) PMID:21905163
- Rac1 (Rac family small GTPase 1): (TS25, RNA in situ) PMID:21905163; (TS25, RNA in situ)
- Wdr77 (WD repeat domain 77): (TS25, RNA in situ); (TS25, RNA in situ) PMID:21905163
- Krt7 (keratin 7): (TS25, RNA in situ) PMID:21905163; (TS25, RNA in situ)
- Wnt7b (WNT family member 7B): (TS25, RNA in situ); (TS28, RNA in situ)
- Ilf3 (interleukin enhancer binding factor 3): (TS25, RNA in situ) PMID:21905163; (TS25, RNA in situ)
- Dnmt3a (DNA methyltransferase 3A): (TS26, RNA in situ); (TS25, RNA in situ); 4 more
- Cdh1 (cadherin 1): (TS25, RNA in situ) PMID:21905163; (TS25, RNA in situ); 1 more
- Cd24a (CD24a antigen): (TS25, RNA in situ); (TS25, RNA in situ) PMID:21905163; 1 more
- Wnt2b (wingless-type MMTV integration siteWNT): (TS25, RNA in situ)
- Wnt4 (WNT family member 4): (TS28, RNA in situ); (TS25, RNA in situ)
- Mif (macrophage migration inhibitory factor (glycosylation-inhibiting factor)): (TS25, RNA in situ); (TS25, RNA in situ) PMID:21905163
- Wnt3a (WNT family member 3A): (TS25, RNA in situ); (TS28, RNA in situ)
- Snai3 (snail family zinc finger 3): (TS25, RNA in situ); (TS25, RNA in situ) PMID:21905163
- Baz2a (bromodomain adjacent to zinc finger domain, 2A): (TS25, RNA in situ) PMID:21905163; (TS25, RNA in situ)
- Pelo (pelota mRNA surveillance and ribosome rescue factor): (TS25, RNA in situ); (TS25, RNA in situ) PMID:21905163
- Krt20 (keratin 20): (TS25, RNA in situ) PMID:21905163; (TS25, RNA in situ)
- Tmprss2 (transmembrane protease, serine 2): (TS25, RNA in situ) PMID:21905163; (TS25, RNA in situ)
- Lrp6 (low density lipoprotein receptor-related protein 6): (TS25, RNA in situ) PMID:21905163
- Ptk2 (PTK2 protein tyrosine kinase 2): (TS25, RNA in situ) PMID:21905163; (TS25, RNA in situ)
- Dnmt1 (DNA methyltransferase 1): (TS24, RNA in situ); (TS23, RNA in situ)
- Eaf2 (ELL associated factor 2): (TS25, RNA in situ); (TS25, RNA in situ) PMID:21905163
- Upk1b (uroplakin 1B): (TS25, RNA in situ) PMID:21905163; (TS25, RNA in situ)
- Sema3c (sema domain, immunoglobulin domain (Ig), short basic domain, secreted, (semaphorin) 3C): (TS25, RNA in situ) PMID:21905163
- Kdm1a (lysine (K)-specific demethylase 1A): (TS25, RNA in situ); (TS25, RNA in situ) PMID:21905163; 5 more
- Sprr1a (small proline-rich protein 1A): (TS28, RNA in situ); (TS25, RNA in situ); 1 more
